# KMT2A (lysine methyltransferase 2A)

Organism: Homo sapiens
Source: ChEA3 tissue library, innate immunity
Content: genes co-expressed with the factor in samples of this tissue

Co-expressed genes (300):
NF1, NSD3, RSF1, TNKS, UBN2, YLPM1, ZNF292, KDM5B, ZMYM2, KAT6B, BOD1L1, AKAP9, TNRC6C, TP53BP1, ATRX, CLASP1, ZKSCAN1, RABGAP1, SOCS7, ZNF300, PNN, TTBK2, SMC3, DDX6, KAT6A,
MIB1, PREPL, UBXN7, LRP6, SAMD8, OGA, SCN8A, SLC25A36, WDR19, CASC3, IRS1, LSM14A, ZDBF2, ERC1, FER, ARMH4, ZRANB1, HNRNPH1, YES1, MAGI2, SETD2, EPHA4, CADM2, TOX3, LRCH2,
SETD5, UBE3A, RUFY3, ZNF558, USP31, PTBP2, ZC3H13, YAP1, RSBN1, ZNF711, ZNF532, AXIN2, FAM168B, FBXO11, CDC42BPA, SH3BGRL2, SCRN1, MAP3K9, FUBP3, SETBP1, KIAA1958, MEX3B, KIDINS220, PRRC2B, GOLGB1,
CEP97, GREB1L, TNRC6A, GSK3B, TRPC1, UBFD1, LIPG, NKAPD1, CDR1, BICD1, SMARCC2, ZFHX4, PCDH17, RFX3, FAM184A, TAOK1, TTLL7, PREX2, SEC63, EPHA5, AP2B1, ZFYVE9, CHD7, AASS, PDS5B,
PARD3, CC2D2A, FAT3, WNK3, FAT4, NCKAP1, PCDHA11, ZNF608, DENND5B, ZC3H6, HECTD4, SLC8A2, RBM24, DYNC1H1, GLI3, NBEA, MSL1, WDR27, NUDT3, LCA5, ZBTB18, RPRD1A, PEG3, DACH1, MARCHF6,
ARMCX4, TCEAL7, KCNT2, DYNC1LI2, ADGRV1, USP47, CELSR3, KLF12, LRRC4C, TMEM200C, ABI2, TMTC2, PRKCI, SPTBN1, KLF7, PCDHA6, ZNF536, ANKRD50, MATR3, DHX40, CDKN1B, ZNF445, DLG5, PRKAA2, TJP1,
MTX3, PLCB1, FBXO3, PYGO1, KDM3A, WASF1, MARK1, PCDH7, IFT54, TTC3, ARL10, DLG3, UNC119B, DZIP1, RORA, HIPK2, GARRE1, MPDZ, TEAD1, GAB1, ADGRA3, FRMD3, NUCLEOLIN, IRX5, ARHGAP39,
FAM171B, MAGI1, ARHGAP35, HACE1, CANX, DYNC2H1, PPP2R5E, GUCY1A2, MLF1, IGF1R, CECR2, PTPN11, DTNA, MBOAT2, PRKAB2, ZNF827, SERINC1, MATCAP2, RIMS1, CCDC181, MID1, FAT1, NOS1AP, TPR, PGAP1,
ENAH, TMEM47, PAX3, ARHGAP12, CMTM4, ADGRL3, PPIG, NAP1L1, KATNAL1, ARK2C, PM20D2, AKT3, SYT16, ARHGEF9, ESF1, MAGI3, PPFIA3, SLC6A15, NR2F2, FSTL5, FOXK1, HNRNPDL, KIF1B, SLC12A2, TSPYL4,
GPRASP3, AFDN, EN2, OTUD3, ANKRD11, JMY, PTPN21, FIGN, ZIC3, BSN, HNRNPA2B1, MYEF2, FZD3, ASXL3, CDK5R1, ZEB1, MYO16, MSI2, NOL4, PRICKLE2, KIF3A, ILDR2, TET1, SNAP91, PLEKHG1,
HNRNPH3, NCAM2, GABRB3, HMGN1, SOX9, CBX5, IDS, JAM3, TMEM178B, KMT5B, GOLGA6L9, ZMYND11, CDKL2, CEP290, PNMA2, SEPTIN7, NR3C2, GRIA4, KDM3B, MINDY2, PPP1R9A, COL11A1, CLCN3, ELAVL3, RP3-403A15.5,
LIFR, MYH10, KIF5C, CHD6, EIF4G3, APP, SCN3A, CASD1, POU2F1, ARHGAP32, WASF3, NONO, PARD3B, GPRASP2, KLHL23, MYO5B, ATF7IP, GRIA3, RCN2, PCDH10, AP3B2, CACHD1, MTCL1, HLTF, ATCAY
